G protein-coupled glutamate receptor signaling pathway
Gallus gallus, Gene Ontology annotations

A G protein-coupled receptor signaling pathway initiated by glutamate binding to its receptor on the surface of a target cell, and ending with the regulation of a downstream cellular process.

Identifier: GO:0007216
Synonyms: G-protein coupled glutamate receptor signaling pathway; metabotropic glutamate receptor signaling pathway; metabotropic glutamate receptor signalling pathway
Parent terms: is a G protein-coupled receptor signaling pathway; is a glutamate receptor signaling pathway
Child terms with annotated genes: adenylate cyclase-inhibiting G protein-coupled glutamate receptor signaling pathway (8); phospholipase C-activating G protein-coupled glutamate receptor signaling pathway (2)
Aspect: biological process
Evidence codes: IBA biological aspect of ancestor; IEA electronic annotation

Genes annotated directly (5):
- HOMER1 (homer scaffolding protein 1): involved in, IEA; IBA
- GRM1 (glutamate metabotropic receptor 1): involved in, IBA
- HOMER2 (homer scaffolding protein 2): involved in, IEA; IBA
- GRM7 (glutamate metabotropic receptor 7): involved in, IBA
- GRM8 (glutamate metabotropic receptor 8): involved in, IBA

Genes annotated directly: involved in, IEA (4):
- FYN (FYN proto-oncogene, Src family tyrosine kinase)
- GRIK3 (glutamate ionotropic receptor kainate type subunit 3)
- HOMER3 (homer scaffolding protein 3)
- TRPM1 (transient receptor potential cation channel subfamily M member 1)

Genes annotated directly: involved in, IBA; IEA (4):
GRM3, GRM5, GRM2, GRM4
